Organism: Homo sapiens
Source: Harmonizome dataset WikiPathways Pathways 2024
Set type: pathway
Association: protein-pathway associations from curated pathways
Measurement: association by literature curation

Genes (50):
- AKT1 (AKT serine/threonine kinase 1)
- ATF2 (activating transcription factor 2)
- BAD (BCL2 associated agonist of cell death)
- CBL (Cbl proto-oncogene)
- CEBPA (CCAAT enhancer binding protein alpha)
- CEBPB (CCAAT enhancer binding protein beta)
- CHUK (component of inhibitor of nuclear factor kappa B kinase complex)
- DOK2 (docking protein 2)
- ELK1 (ETS transcription factor ELK1)
- EP300 (EP300 lysine acetyltransferase)
- FES (FES proto-oncogene, tyrosine kinase)
- FLNA (filamin A)
- FOS (Fos proto-oncogene, AP-1 transcription factor subunit)
- GAB2 (GRB2 associated binding protein 2)
- GRB2 (growth factor receptor bound protein 2)
- IKBKB (inhibitor of nuclear factor kappa B kinase subunit beta)
- IL2RG (interleukin 2 receptor subunit gamma)
- IL4 (interleukin 4)
- IL4R (interleukin 4 receptor)
- INPP5D (inositol polyphosphate-5-phosphatase D)
- IRS1 (insulin receptor substrate 1)
- IRS2 (insulin receptor substrate 2)
- JAK1 (Janus kinase 1)
- JAK2 (Janus kinase 2)
- JAK3 (Janus kinase 3)
- MAPK1 (mitogen-activated protein kinase 1)
- MAPK11 (mitogen-activated protein kinase 11)
- MAPK14 (mitogen-activated protein kinase 14)
- MAPK3 (mitogen-activated protein kinase 3)
- NFKB1 (nuclear factor kappa B subunit 1)
- NFKBIA (NFKB inhibitor alpha)
- PIK3CA (phosphatidylinositol-4,5-bisphosphate 3-kinase catalytic subunit alpha)
- PIK3CD (phosphatidylinositol-4,5-bisphosphate 3-kinase catalytic subunit delta)
- PIK3R1 (phosphoinositide-3-kinase regulatory subunit 1)
- PIK3R2 (phosphoinositide-3-kinase regulatory subunit 2)
- PTPN11 (protein tyrosine phosphatase non-receptor type 11)
- PTPN6 (protein tyrosine phosphatase non-receptor type 6)
- RELA (RELA proto-oncogene, NF-kB subunit)
- RPS6KB1 (ribosomal protein S6 kinase B1)
- SHC1 (SHC adaptor protein 1)
- SOCS1 (suppressor of cytokine signaling 1)
- SOCS3 (suppressor of cytokine signaling 3)
- SOCS5 (suppressor of cytokine signaling 5)
- SOS1 (SOS Ras/Rac guanine nucleotide exchange factor 1)
- STAT1 (signal transducer and activator of transcription 1)
- STAT3 (signal transducer and activator of transcription 3)
- STAT5A (signal transducer and activator of transcription 5A)
- STAT5B (signal transducer and activator of transcription 5B)
- STAT6 (signal transducer and activator of transcription 6)
- TYK2 (tyrosine kinase 2)

Gene set: IL4 signaling
Link: https://www.wikipathways.org/pathways/WP395.html
